bent mitotic spindle
Schizosaccharomyces pombe, PomBase single-locus phenotype annotations

A spindle phenotype in which the mitotic spindle is not straight, but instead forms an angle where microtubules from opposite poles interdigitate.

Identifier: FYPO:0001978
Synonyms: bent bipolar mitotic spindle; bent mitotic spindle during vegetative growth; V-shaped bipolar mitotic spindle
Parent terms: is a abnormal bipolar mitotic spindle; is a abnormal spindle morphology

Genes whose perturbation gives this phenotype (15):
- alp7 (kinetochore-associated protein Alp7): alp7+ (wild_type, Overexpression, microscopy) PMID:14742702
- cbf11 (DNA-binding transcription factor, CBF1/Su(H)/LAG-1 family Cbf11): cbf11delta (deletion, microscopy) PMID:37288768
- cdc20 (DNA polymerase epsilon catalytic subunit Cdc20): cdc20-P7 (unknown, Not assayed or wild type, microscopy) PMID:23267073
- cut11 (spindle pole body docking protein Cut11): cut11-2 (amino_acid_mutation, Not assayed or wild type, microscopy) PMID:9763447
- cut12 (protein Cut12): cut12+ (wild_type, Overexpression, microscopy) PMID:9531532
- cut7 (kinesin-5 family plus-end directed microtubule motor, bimC subfamily Cut7): cut7-ts (unknown, Not assayed or wild type, microscopy) PMID:1538784
- dis1 (TOG/XMAP215 microtubule plus end tracking polymerase Dis1): dis1-6E (amino_acid_mutation, Not assayed or wild type, microscopy) PMID:16920624
- fbh1 (DNA helicase I, ubiquitin ligase F-box adaptor Fbh1): fbh1delta (deletion, microscopy) PMID:22292001
- moe1 (translation initiation factor eIF3d): moe1delta (deletion, microscopy) PMID:11102508
- pcp1 (gamma tubulin complex linker, pericentrin/kendrin Pcp1): pcp1+ (wild_type, Overexpression, microscopy) PMID:11864908
- raf1 (CLRC ubiquitin ligase complex WD repeat subunit Raf1/Dos1): raf1delta (deletion, microscopy) PMID:23267073
- raf2 (CLRC ubiquitin ligase complex subunit Raf2): raf2delta (deletion, microscopy) PMID:23267073
- sim3 (CENP-A chaperone, NASP family, Sim3): sim3-143 (amino_acid_mutation, Not assayed or wild type, microscopy) PMID:12719471
- skp1 (SCF ubiquitin ligase complex subunit Skp1): skp1-A7 (amino_acid_mutation, Not assayed or wild type, microscopy) PMID:22292001
- spc7 (outer kinetochore KNL network protein, KNL-1 family member, blinkin, Spc7): spc7-23 (nucleotide_mutation, Not assayed or wild type, microscopy) PMID:17442892
